Structure: muscle cell of A1-7 lateral oblique muscle 1
Species: Drosophila melanogaster
Database: Alliance of Genome Resources curated wild-type expression
Description: Any muscle cell (FBbt:00005074) that is part of some A1-7 lateral oblique muscle 1 (FBbt:00058442).
Identifier: FBbt:00000615
Synonyms: A1-7 LO1 cell; A1-7 peo1 cell; muscle cell of A1-7 pleural external oblique 1
Parent terms: is a muscle cell of lateral oblique muscle 1; is a A1-7 oblique muscle cell; is a SN innervated muscle cell of A1-7; part of A1-7 lateral oblique muscle 1
Child terms with annotated genes: muscle cell of abdominal 1 lateral oblique muscle 1 (1); muscle cell of abdominal 7 lateral oblique muscle 1 (1)

Genes expressed here (4):
- bon (bonus): (third instar larval stage, in situ reporter)
- gsb-n (gooseberry-neuro): (embryonic stage 15, in situ reporter) PMID:23886579; (embryonic stage 16, in situ reporter) PMID:23886579; 1 more
- org-1 (optomotor-blind-related-gene-1): (embryonic stage 11, in situ reporter) PMID:22318630; (embryonic stage 11, immunohistochemistry) PMID:22318630
- side-IV (sidestep IV): (embryonic stage 14, RNA in situ) PMID:28829740

Further genes annotated to more specific terms (1):
Con
